Organism: Homo sapiens
Source: GenCC gene-disease validity submissions

Genes (2):
- ERCC6 (ERCC excision repair 6, chromatin remodeling factor): supportive (autosomal recessive, Orphanet) PMID:20301516
- ERCC8 (ERCC excision repair 8, CSA ubiquitin ligase complex subunit): supportive (autosomal recessive, Orphanet) PMID:20301516

Disease: Cockayne syndrome type 3
Identifier: MONDO:0008998
